GO term: regulation of calcium-dependent activation of synaptic vesicle fusion
Species: Sus scrofa
Database: Gene Ontology annotations
Description: Any process that modulates the frequency, rate or extent of calcium-dependent activation of synaptic vesicle fusion.
Identifier: GO:0150037
Parent terms: is a regulation of synaptic vesicle fusion to presynaptic active zone membrane
Regulates: regulates calcium-dependent activation of synaptic vesicle fusion
Aspect: biological process
Evidence codes: IBA biological aspect of ancestor; IEA electronic annotation

Genes annotated directly (2):
- PRRT2 (proline rich transmembrane protein 2): involved in, IEA
- RIMBP2 (RIMS binding protein 2): involved in, IBA
